# Alzheimer's disease 4

Organism: Drosophila melanogaster
Source: Alliance of Genome Resources disease annotations
Evidence codes: IEA electronic annotation

An Alzheimer's disease that has material basis in a mutation in the presenilin-2 gene (PSEN2) on chromosome 1q42.

Associated genes (2):
- Appl (beta amyloid protein precursor-like): implicated via orthology, IEA based on APP (Hsa)
- Psn (Presenilin): implicated via orthology, IEA based on PSEN2 (Hsa)

Identifier: DOID:0110040
Synonyms: AD4; Alzheimer's disease 4, early onset; Alzheimer's disease type 4; Alzheimer disease 4; Alzheimer disease, familial, 4; Alzheimer disease, familial4
Parent terms: is a autosomal dominant disease; is a Alzheimer's disease
